Organism: Homo sapiens
Source: Harmonizome dataset DisGeNET Gene-Disease Associations
Set type: disease
Association: gene-disease associations curated from genetic association studies
Measurement: genetic association by data aggregation from genome-wide association and other genetic association studies

Genes (9):
HERPUD1, IL1A, IL1B, IL6, MMP8, MTG1, SNAP25, TNF, TNFRSF11B

Set: Peri-Implant Mucositis
Link: https://www.disgenet.org/browser/0/1/0/C3698407
